Factor: STAT5B (signal transducer and activator of transcription 5B) (part 1 of 8)
Species: Homo sapiens
Database: GTRD 20.06
Method: at least one ChIP-seq meta-cluster of the factor in the promoter, -1000 to +100 bp from the transcription start site

Bound genes (21941):
7SK, A1BG, A1BG-AS1, A2M, A2M-AS1, A4GNT, AAAS, AACS, AADAC, AADAT, AAGAB, AAK1, AAMDC, AAMP, AANAT, AAR2, AARS1, AARS2, AARSD1, AASDH, AASDHPPT, AASS, AATBC, AATF, ABALON,
ABAT, ABCA1, ABCA10, ABCA11P, ABCA17P, ABCA2, ABCA3, ABCA5, ABCA6, ABCA7, ABCA9, ABCB1, ABCB10, ABCB6, ABCB7, ABCB8, ABCB9, ABCC1, ABCC10, ABCC11, ABCC12, ABCC3, ABCC4, ABCC5, ABCC8,
ABCC9, ABCD1, ABCD2, ABCD3, ABCD4, ABCE1, ABCF1, ABCF2, ABCF3, ABCG1, ABCG2, ABCG4, ABCG5, ABCG8, ABHD1, ABHD10, ABHD11, ABHD12, ABHD13, ABHD14A, ABHD14A-ACY1, ABHD14B, ABHD15, ABHD16A, ABHD17A,
ABHD17B, ABHD17C, ABHD18, ABHD2, ABHD3, ABHD4, ABHD5, ABHD6, ABHD8, ABI1, ABI2, ABI3, ABI3BP, ABITRAM, ABL1, ABL2, ABLIM1, ABLIM2, ABLIM3, ABR, ABRACL, ABRAXAS1, ABRAXAS2, ABT1, ABTB1,
ABTB2, ABTB3, AC000035.1, AC000068.2, AC000403.1, AC001226.1, AC002094.2, AC002094.4, AC002128.1, AC002310.2, AC002310.4, AC002368.1, AC002456.1, AC002470.1, AC002550.2, AC003070.1, AC003101.2, AC003102.1, AC003688.2, AC003991.1, AC004023.1, AC004052.1, AC004053.1, AC004067.1, AC004069.1,
AC004148.1, AC004156.1, AC004160.1, AC004223.2, AC004466.1, AC004466.2, AC004466.3, AC004494.1, AC004528.2, AC004637.1, AC004691.1, AC004771.3, AC004771.4, AC004775.1, AC004803.1, AC004817.3, AC004825.2, AC004828.1, AC004832.5, AC004839.2, AC004854.2, AC004895.1, AC004908.2, AC004917.1, AC004918.4,
AC004930.1, AC005005.3, AC005013.1, AC005014.2, AC005021.1, AC005034.2, AC005070.3, AC005104.1, AC005160.1, AC005180.1, AC005224.1, AC005225.2, AC005229.4, AC005261.3, AC005262.2, AC005288.1, AC005332.1, AC005332.4, AC005332.5, AC005332.6, AC005342.1, AC005355.1, AC005379.1, AC005381.1, AC005394.1,
AC005486.1, AC005523.1, AC005537.1, AC005540.1, AC005550.1, AC005562.1, AC005606.1, AC005606.2, AC005609.4, AC005614.1, AC005625.1, AC005632.3, AC005696.1, AC005696.2, AC005722.4, AC005726.2, AC005736.2, AC005740.4, AC005759.1, AC005779.1, AC005779.2, AC005785.1, AC005786.2, AC005789.1, AC005884.2,
AC005899.7, AC005899.8, AC005920.1, AC005920.4, AC006026.3, AC006027.1, AC006115.1, AC006116.6, AC006116.9, AC006213.2, AC006238.1, AC006262.3, AC006299.1, AC006305.1, AC006369.2, AC006435.1, AC006449.2, AC006449.6, AC006450.2, AC006460.1, AC006483.2, AC006504.7, AC006538.1, AC006547.2, AC006566.1,
AC006581.1, AC006581.2, AC006947.1, AC006974.1, AC007014.2, AC007029.1, AC007036.3, AC007250.1, AC007314.1, AC007349.3, AC007349.4, AC007375.3, AC007384.1, AC007405.2, AC007405.3, AC007448.3, AC007485.1, AC007493.2, AC007494.2, AC007495.1, AC007513.1, AC007563.2, AC007601.2, AC007608.2, AC007610.2,
AC007637.1, AC007655.1, AC007656.2, AC007663.3, AC007663.4, AC007684.2, AC007686.3, AC007780.1, AC007834.1, AC007861.2, AC007879.2, AC007881.3, AC007950.1, AC007950.2, AC007993.2, AC008115.1, AC008115.4, AC008147.2, AC008149.1, AC008280.3, AC008395.1, AC008403.3, AC008406.3, AC008438.2, AC008443.4,
AC008494.3, AC008543.3, AC008543.5, AC008569.1, AC008572.1, AC008574.1, AC008588.1, AC008592.4, AC008608.2, AC008622.2, AC008655.2, AC008659.1, AC008667.3, AC008667.4, AC008686.1, AC008687.2, AC008734.2, AC008735.2, AC008738.1, AC008741.1, AC008750.5, AC008763.1, AC008764.6, AC008764.7, AC008799.2,
AC008808.2, AC008852.1, AC008870.2, AC008870.3, AC008875.1, AC008877.1, AC008883.2, AC008897.2, AC008957.2, AC008966.2, AC008982.2, AC008992.1, AC009035.1, AC009041.1, AC009054.1, AC009054.2, AC009061.1, AC009063.1, AC009086.2, AC009087.1, AC009088.2, AC009097.4, AC009102.2, AC009107.1, AC009118.2,
AC009120.4, AC009126.1, AC009127.1, AC009133.2, AC009133.4, AC009159.1, AC009159.2, AC009163.7, AC009227.2, AC009228.1, AC009229.1, AC009248.2, AC009309.1, AC009318.3, AC009403.2, AC009478.1, AC009486.1, AC009487.1, AC009487.3, AC009495.3, AC009505.1, AC009511.2, AC009522.1, AC009560.1, AC009570.1,
AC009630.2, AC009686.1, AC009720.1, AC009812.1, AC009831.3, AC009948.2, AC009948.3, AC009961.1, AC010099.4, AC010139.1, AC010183.1, AC010185.1, AC010198.1, AC010205.1, AC010267.1, AC010271.2, AC010307.3, AC010319.3, AC010319.4, AC010320.1, AC010328.1, AC010333.3, AC010336.1, AC010336.2, AC010336.3,
AC010422.2, AC010424.3, AC010463.3, AC010468.2, AC010487.3, AC010504.1, AC010542.4, AC010632.1, AC010654.1, AC010719.1, AC010731.2, AC010735.2, AC010761.2, AC010761.5, AC010761.6, AC010883.1, AC010913.1, AC010973.2, AC010980.1, AC010997.5, AC011243.1, AC011257.1, AC011374.1, AC011389.2, AC011445.2,
AC011450.1, AC011455.1, AC011456.1, AC011462.2, AC011466.1, AC011468.5, AC011473.3, AC011474.2, AC011481.1, AC011484.1, AC011491.3, AC011498.1, AC011498.2, AC011511.3, AC011586.1, AC011676.1, AC011726.3, AC011747.2, AC011815.1, AC011815.2, AC011816.2, AC011899.3, AC011939.2, AC012150.1, AC012157.2,
AC012170.3, AC012181.2, AC012213.2, AC012306.2, AC012307.1, AC012313.7, AC012313.9, AC012339.1, AC012358.3, AC012368.1, AC012442.2, AC012485.1, AC012507.3, AC012508.2, AC012511.1, AC012557.1, AC012574.1, AC012615.1, AC012615.5, AC012676.3, AC013248.1, AC013286.1, AC013356.2, AC013394.1, AC013401.1,
AC013437.1, AC013565.3, AC013726.1, AC013731.1, AC015660.3, AC015712.1, AC015712.4, AC015726.2, AC015727.1, AC015795.1, AC015802.4, AC015813.1, AC015813.4, AC015819.2, AC015849.2, AC015849.3, AC015853.2, AC015871.4, AC015908.2, AC015908.4, AC015911.2, AC015912.3, AC016027.1, AC016027.2, AC016229.2,
AC016257.1, AC016405.2, AC016526.4, AC016737.2, AC016738.1, AC016747.3, AC016773.1, AC016831.1, AC016877.3, AC016999.1, AC017002.1, AC017015.2, AC017076.1, AC017083.1, AC017100.1, AC017104.1, AC017104.3, AC018358.1, AC018450.1, AC018529.1, AC018553.2, AC018645.3, AC018648.1, AC018653.1, AC018653.3,
AC018690.1, AC018695.6, AC018716.1, AC018731.1, AC018761.2, AC018761.4, AC018866.1, AC018926.2, AC019080.4, AC019080.5, AC019131.1, AC019133.1, AC019209.1, AC019254.1, AC019254.2, AC019349.1, AC020558.2, AC020651.1, AC020658.5, AC020659.2, AC020661.2, AC020743.3, AC020765.2, AC020897.1, AC020908.3,
AC020910.5, AC020911.1, AC020922.4, AC020978.4, AC021016.3, AC021188.1, AC021237.1, AC021422.1, AC021491.1, AC021713.1, AC021739.2, AC021818.1, AC021860.1, AC022007.1, AC022039.1, AC022079.1, AC022098.2, AC022098.4, AC022113.1, AC022144.1, AC022146.2, AC022154.1, AC022166.2, AC022182.1, AC022182.2,
AC022201.2, AC022364.1, AC022509.4, AC022613.2, AC022706.1, AC022726.1, AC022762.2, AC022784.3, AC022784.6, AC022893.3, AC022898.2, AC022903.1, AC022916.1, AC023128.1, AC023389.1, AC023442.3, AC023469.1, AC023509.3, AC023790.2, AC023794.6, AC023813.4, AC024075.3, AC024267.5, AC024267.6, AC024575.1,
AC024610.2, AC024909.1, AC025031.4, AC025048.1, AC025154.1, AC025174.1, AC025176.1, AC025187.1, AC025257.1, AC025262.1, AC025265.2, AC025271.4, AC025283.2, AC025287.2, AC025437.4, AC025442.1, AC025580.3, AC025766.1, AC025946.1, AC026108.1, AC026124.2, AC026191.1, AC026202.2, AC026202.3, AC026316.3,
AC026341.1, AC026355.2, AC026367.2, AC026401.1, AC026458.2, AC026471.1, AC026471.3, AC026471.5, AC026495.1, AC026691.1, AC026719.2, AC026726.1, AC026770.1, AC026780.2, AC026803.2, AC027031.2, AC027117.1, AC027243.1, AC027243.2, AC027271.1, AC027279.1, AC027288.1, AC027307.1, AC027449.1, AC027601.3,
AC027644.3, AC027682.2, AC027682.3, AC027682.6, AC034102.3, AC034102.6, AC034213.1, AC034229.1, AC034238.2, AC034245.1, AC036101.1, AC037459.2, AC040904.1, AC040914.1, AC040934.1, AC044849.1, AC048341.2, AC051619.6, AC051619.8, AC051649.1, AC053503.5, AC055720.2, AC055811.3, AC055855.1, AC060234.3,
AC060766.4, AC061961.1, AC062004.1, AC064801.1, AC064805.1, AC064807.3, AC064834.1, AC064836.3, AC064852.1, AC067750.1, AC067751.1, AC067930.1, AC067930.3, AC068025.1, AC068189.1, AC068196.1, AC068205.2, AC068234.3, AC068295.1, AC068385.1, AC068389.2, AC068418.1, AC068473.5, AC068580.1, AC068724.1,
AC068790.6, AC068831.6, AC068987.2, AC069148.1, AC069185.1, AC069213.1, AC069287.2, AC069366.2, AC072062.1, AC073046.1, AC073050.1, AC073071.1, AC073263.1, AC073263.2, AC073314.1, AC073316.1, AC073342.2, AC073389.1, AC073508.3, AC073610.2, AC073626.1, AC073655.2, AC073842.2, AC073896.4, AC073896.5,
AC074032.1, AC074044.1, AC074050.2, AC074099.1, AC074212.1, AC074254.1, AC074286.1, AC078777.1, AC078795.1, AC078802.1, AC078846.1, AC078880.2, AC078883.2, AC078905.1, AC078929.1, AC078960.1, AC079031.2, AC079148.1, AC079171.1, AC079174.1, AC079298.2, AC079305.1, AC079305.3, AC079315.1, AC079336.1,
AC079336.4, AC079411.1, AC079447.1, AC079610.1, AC079790.1, AC079834.2, AC079896.1, AC079915.1, AC079949.1, AC079949.2, AC080011.1, AC080013.3, AC080013.5, AC080162.1, AC083843.2, AC083880.1, AC083900.1, AC084018.2, AC084036.1, AC084082.1, AC084125.1, AC084125.3, AC084756.1, AC084781.1, AC084809.1,
AC084824.4, AC084824.5, AC084864.1, AC087071.2, AC087164.1, AC087190.1, AC087239.1, AC087277.2, AC087280.2, AC087289.2, AC087289.5, AC087318.1, AC087354.1, AC087379.2, AC087388.1, AC087392.5, AC087439.2, AC087500.2, AC087521.1, AC087623.2, AC087623.3, AC087633.1, AC087752.3, AC087893.2, AC090115.1,
AC090116.1, AC090164.2, AC090198.1, AC090360.1, AC090409.2, AC090517.2, AC090527.3, AC090587.2, AC090607.5, AC090617.1, AC090617.3, AC090630.1, AC090739.1, AC090826.2, AC090844.2, AC090912.1, AC090922.1, AC090948.1, AC090948.2, AC090971.5, AC091045.1, AC091062.1, AC091078.2, AC091133.3, AC091179.1,
AC091212.1, AC091271.1, AC091493.1, AC091564.2, AC091564.3, AC091564.6, AC091588.1, AC091814.1, AC091965.1, AC092068.1, AC092069.1, AC092112.1, AC092117.1, AC092118.2, AC092119.2, AC092119.3, AC092120.1, AC092143.2, AC092162.2, AC092279.1, AC092295.1, AC092332.1, AC092337.1, AC092354.1, AC092422.1,
AC092431.1, AC092468.1, AC092611.2, AC092634.4, AC092667.1, AC092669.1, AC092674.1, AC092675.2, AC092720.1, AC092747.1, AC092807.3, AC092839.2, AC092944.1, AC092954.2, AC093010.2, AC093010.3, AC093152.1, AC093157.2, AC093249.2, AC093423.2, AC093503.1, AC093503.2, AC093512.1, AC093534.2, AC093607.1,
AC093620.1, AC093627.3, AC093702.1, AC093821.1, AC093849.1, AC093857.1, AC093864.1, AC093865.1, AC093904.1, AC093915.1, AC095057.2, AC096631.1, AC096649.1, AC096666.1, AC096920.1, AC096947.1, AC096992.2, AC097065.2, AC097103.1, AC097358.2, AC097639.1, AC097713.1, AC097724.1, AC098614.1, AC098850.2,
AC098934.4, AC099063.1, AC099313.1, AC099508.1, AC099524.1, AC099541.1, AC099542.2, AC099554.1, AC099676.1, AC099681.2, AC099681.3, AC099811.1, AC099811.5, AC100778.1, AC100778.2, AC100778.3, AC100791.1, AC100793.2, AC100793.4, AC100827.4, AC100835.1, AC100836.1, AC100844.1, AC100861.2, AC103591.3,
AC103702.1, AC103724.3, AC103843.1, AC103858.2, AC103952.1, AC104063.1, AC104123.1, AC104129.1, AC104187.1, AC104260.1, AC104365.2, AC104389.5, AC104461.1, AC104472.1, AC104506.1, AC104564.2, AC104564.3, AC104564.4, AC104574.2, AC104662.2, AC104695.3, AC104695.4, AC104777.2, AC104984.2, AC105020.6,
AC105105.1, AC105137.2, AC105180.1, AC105389.1, AC105935.1, AC106028.2, AC106028.5, AC106739.1, AC106791.2, AC106892.1, AC107029.2, AC107241.1, AC107373.2, AC107375.1, AC107976.1, AC107993.1, AC108002.1, AC108058.1, AC108099.1, AC108134.2, AC108488.1, AC108673.2, AC108693.2, AC108727.1, AC108868.1,
AC108868.2, AC109322.1, AC109347.2, AC109460.4, AC109462.3, AC109492.1, AC110023.1, AC110285.4, AC110285.5, AC110285.6, AC110716.2, AC110769.2, AC110792.2, AC111170.1, AC111182.1, AC111198.1, AC112219.2, AC112220.2, AC112236.2, AC112512.1, AC112721.2, AC112907.3, AC113133.1, AC113146.1, AC113189.1,
AC113194.1, AC113331.1, AC113391.1, AC113391.2, AC113607.1, AC114271.1, AC114341.1, AC114488.3, AC114730.1, AC114760.2, AC114781.2, AC114803.1, AC114808.1, AC114954.1, AC114956.1, AC114956.3, AC115618.1, AC116021.1, AC116036.2, AC116158.1, AC116337.3, AC116351.2, AC116366.1, AC117394.2, AC117402.1,
AC118553.1, AC118658.1, AC118755.2, AC119396.1, AC119427.1, AC119800.1, AC120024.1, AC120114.2, AC120349.1, AC120498.9, AC121338.1, AC121338.2, AC121757.1, AC121761.2, AC122108.2, AC122719.2, AC123595.2, AC123912.1, AC124861.1, AC125257.2, AC125494.1, AC125494.3, AC125613.1, AC126118.1, AC126177.8,
AC126323.3, AC126696.1, AC126773.6, AC127002.2, AC127024.4, AC127024.5, AC127029.2, AC127496.4, AC127496.5, AC127521.1, AC128687.2, AC128707.1, AC128709.1, AC128709.3, AC129492.2, AC130343.2, AC130371.1, AC130371.2, AC130456.1, AC130650.1, AC131211.1, AC131238.1, AC131254.2, AC131971.1, AC132872.1,
AC132872.2, AC132872.3, AC133065.1, AC133550.3, AC133552.5, AC133961.1, AC134043.2, AC134312.6, AC134349.1, AC134682.1, AC134772.1, AC135048.3, AC135050.4, AC135050.5, AC135178.2, AC135178.4, AC135371.1, AC135782.2, AC135782.3, AC135895.1, AC136475.3, AC136475.4, AC136475.5, AC136475.7, AC136475.8,
AC137590.1, AC137590.2, AC137630.3, AC137834.2, AC138057.1, AC138207.4, AC138466.1, AC138811.1, AC139530.1, AC142472.1, AC144831.1, AC144836.1, AC145207.2, AC145285.3, AC145285.6, AC145625.1, AC209154.1, AC211433.2, AC211476.2, AC231533.1, AC232271.1, AC233702.9, AC233976.1, AC233992.1, AC233992.3,
AC239799.1, AC242426.2, AC242426.3, AC243547.2, AC243571.2, AC243585.2, AC243829.1, AC243830.3, AC243960.1, AC243965.2, AC243967.3, AC244034.2, AC244093.3, AC244197.2, AC245014.3, AC245052.1, AC245100.6, AC245140.2, AC254633.1, ACAA1, ACAA2, ACACA, ACACB, ACAD10, ACAD11,
ACAD8, ACAD9, ACADL, ACADM, ACADS, ACADSB, ACADVL, ACAP1, ACAP2, ACAP3, ACAT1, ACAT2, ACBD3, ACBD4, ACBD5, ACBD7, ACCS, ACD, ACE, ACE2, ACER2, ACER3, ACHE, ACIN1, ACKR2,
ACKR3, ACLY, ACO1, ACO2, ACOD1, ACOT11, ACOT12, ACOT13, ACOT7, ACOT8, ACOT9, ACOX1, ACOX2, ACOX3, ACOXL, ACOXL-AS1, ACP1, ACP2, ACP3, ACP5, ACP6, ACSBG1, ACSBG2, ACSF2, ACSF3,
ACSL1, ACSL3, ACSL4, ACSL5, ACSL6, ACSM1, ACSM3, ACSS1, ACSS2, ACSS3, ACTA1, ACTA2, ACTA2-AS1, ACTB, ACTBL2, ACTC1, ACTG1, ACTG1P21, ACTG1P25, ACTL6A, ACTL6B, ACTMAP, ACTN1, ACTN1-DT, ACTN2,
ACTN3, ACTN4, ACTN4P1, ACTR10, ACTR1A, ACTR1B, ACTR2, ACTR3, ACTR3-AS1, ACTR3B, ACTR3C, ACTR5, ACTR6, ACTR8, ACVR1, ACVR1B, ACVR1C, ACVR2A, ACVR2B-AS1, ACVRL1, ACY1, ACY3, ACYP1, ACYP2, AD000671.3,
ADA, ADA2, ADAD1, ADAD1P2, ADAM10, ADAM11, ADAM12, ADAM15, ADAM17, ADAM19, ADAM2, ADAM22, ADAM23, ADAM28, ADAM32, ADAM33, ADAM7, ADAM8, ADAM9, ADAMDEC1, ADAMTS1, ADAMTS10, ADAMTS12, ADAMTS13, ADAMTS14,
ADAMTS15, ADAMTS17, ADAMTS3, ADAMTS6, ADAMTS7, ADAMTS7P1, ADAMTS7P3, ADAMTS7P4, ADAMTSL2, ADAMTSL4, ADAMTSL5, ADAP1, ADAP2, ADAR, ADARB1, ADARB2, ADAT1, ADAT2, ADAT3, ADCK1, ADCK2, ADCK5, ADCY2, ADCY3, ADCY4,
ADCY5, ADCY6-DT, ADCY7, ADCY8, ADCY9, ADCYAP1, ADD1, ADD2, ADD3, ADD3-AS1, ADGRA2, ADGRB1, ADGRB2, ADGRD1, ADGRD2, ADGRE1, ADGRE3, ADGRE5, ADGRF1, ADGRF3, ADGRG1, ADGRG3, ADGRG6, ADGRL1, ADGRL1-AS1,
ADGRL2, ADGRV1, ADH5, ADH6, ADH7, ADHFE1, ADI1, ADIPOQ, ADIPOR1, ADIPOR2, ADISSP, ADK, ADM, ADM5, ADNP, ADNP-AS1, ADNP2, ADO, ADORA1, ADORA2A, ADORA2B, ADPGK, ADPGK-AS1, ADPRH, ADPRHL1,
ADPRM, ADPRS, ADRA1A, ADRA1D, ADRA2A, ADRA2B, ADRB1, ADRM1, ADSL, ADSS1, ADSS2, ADTRP, AEBP2, AEN, AF038458.2, AF067845.5, AF106564.1, AF111167.1, AF121898.1, AF127936.1, AF129075.2, AF129408.1, AF131216.4, AF213884.3, AF230666.1,
AFAP1, AFAP1L1, AFDN, AFF1, AFF2, AFF3, AFF4, AFF4-DT, AFG1L, AFG2A, AFG2B, AFG3L1P, AFG3L2, AFM, AFMID, AFP, AFTPH, AGA, AGAP1, AGAP2, AGAP3, AGBL2, AGBL3, AGBL5, AGBL5-AS1,
AGFG1, AGFG2, AGGF1, AGK, AGK-DT, AGL, AGMAT, AGMO, AGO1, AGO2, AGO3, AGO4, AGPAT1, AGPAT2, AGPAT3, AGPAT4, AGPAT5, AGPS, AGPS-DT, AGR2, AGRN, AGTPBP1, AGTR1, AGTRAP, AHCTF1,
AHCY, AHCYL1, AHCYL2, AHDC1, AHI1, AHI1-DT, AHNAK, AHNAK2, AHR, AHRR, AHSA1, AHSA2P, AIDA, AIF1L, AIFM1, AIFM2, AIFM3, AIG1, AIM2, AIMP1, AIMP2, AIP, AIPL1, AIRE, AIRIM,
AJ003147.2, AJ009632.2, AJM1, AJUBA, AK2, AK3, AK4, AK5, AK6, AK7, AK8, AK9, AKAP1, AKAP1-DT, AKAP10, AKAP11, AKAP13, AKAP17A, AKAP19, AKAP2, AKAP3, AKAP5, AKAP6, AKAP7, AKAP8,
AKAP8L, AKAP9, AKIP1, AKIRIN1, AKIRIN1P1, AKIRIN2, AKNA, AKNAD1, AKR1A1, AKR1B1, AKR1B15, AKR1C3, AKR1D1, AKR7A2, AKT1, AKT1S1, AKT2, AKT3, AKTIP, AL008635.1, AL008636.1, AL009181.1, AL020996.1, AL020997.2, AL021026.1,
AL021408.1, AL021707.3, AL021707.5, AL021707.8, AL021878.2, AL022157.1, AL022313.2, AL022323.4, AL022323.5, AL022328.1, AL022328.3, AL022396.1, AL022724.2, AL023803.3, AL023806.1, AL023806.2, AL023881.1, AL031056.1, AL031118.1, AL031123.2, AL031429.2, AL031432.3, AL031665.2, AL031710.2, AL031722.1,
AL031733.2, AL031775.2, AL031848.1, AL031848.2, AL033379.1, AL033528.2, AL034428.1, AL034548.1, AL035416.1, AL035420.3, AL035425.2, AL035427.1, AL035541.1, AL035701.1, AL049597.2, AL049780.2, AL049795.2, AL049796.1, AL049833.2, AL049836.1, AL050331.2, AL050402.1, AL050403.2, AL078581.4, AL078587.1,
AL080276.2, AL080313.1, AL096828.3, AL109614.1, AL109811.2, AL109811.4, AL109837.2, AL109976.1, AL117332.1, AL117335.1, AL117378.2, AL117379.1, AL118522.1, AL118556.1, AL118558.3, AL121583.1, AL121612.1, AL121748.1, AL121760.1, AL121761.1, AL121790.2, AL121820.2, AL121829.2, AL121845.4, AL121906.1,
AL121906.2, AL121910.1, AL121917.2, AL121944.1, AL121985.1, AL121992.2, AL122008.1, AL122035.1, AL132642.1, AL132655.2, AL132712.1, AL132801.1, AL132857.1, AL133245.1, AL133268.3, AL133304.1, AL133304.3, AL133396.2, AL133520.1, AL133551.1, AL135786.2, AL135787.1, AL135818.1, AL135905.1, AL135910.1,
AL135923.1, AL135960.1, AL136115.1, AL136115.2, AL136131.3, AL136141.1, AL136164.4, AL136172.1, AL136181.1, AL136295.2, AL136301.1, AL136309.4, AL136361.1, AL136368.1, AL136369.2, AL136531.1, AL136982.7, AL136987.1, AL137003.2, AL137009.1, AL137027.1, AL137060.3, AL137078.1, AL137127.1, AL137779.1,
AL137802.2, AL137856.1, AL138762.1, AL138831.1, AL138831.2, AL138895.1, AL138963.4, AL138966.2, AL138995.1, AL139022.2, AL139035.1, AL139099.1, AL139099.4, AL139142.1, AL139246.1, AL139246.4, AL139286.2, AL139288.1, AL139384.2, AL139412.1, AL139424.1, AL139807.1, AL157392.3, AL157394.1, AL157400.5,
AL157700.1, AL157762.1, AL157786.1, AL157813.1, AL157832.2, AL157871.6, AL157904.1, AL157937.1, AL158055.1, AL158071.4, AL158071.5, AL158151.3, AL158152.2, AL158196.1, AL158211.2, AL158211.3, AL158801.3, AL158817.1, AL158832.1, AL158834.2, AL158835.2, AL159972.1, AL160004.1, AL160291.1, AL160313.1,
AL160408.2, AL161638.1, AL161640.1, AL161729.2, AL161756.1, AL161757.2, AL161772.1, AL161785.2, AL161785.3, AL161908.2, AL161937.1, AL162253.1, AL162258.2, AL162311.3, AL162384.1, AL162412.1, AL162431.1, AL162497.1, AL162591.2, AL162595.2, AL162713.1, AL163051.2, AL163974.1, AL353152.1, AL353593.1,
AL353600.1, AL353681.1, AL353708.1, AL353708.3, AL353732.1, AL353771.1, AL353801.3, AL353804.1, AL354707.1, AL354726.1, AL354824.1, AL354836.1, AL354861.3, AL354892.1, AL354919.1, AL354919.2, AL355001.2, AL355075.3, AL355075.4, AL355076.2, AL355297.2, AL355297.3, AL355310.1, AL355472.2, AL355581.1,
AL355607.1, AL355773.1, AL355803.1, AL355816.1, AL355994.3, AL356055.1, AL356133.2, AL356387.1, AL356421.2, AL356441.1, AL356481.3, AL356488.2, AL356859.1, AL356966.1, AL357033.1, AL357033.3, AL357054.4, AL357078.1, AL357127.1, AL357140.2, AL357314.1, AL357936.1, AL358072.1, AL358176.1, AL358333.3,
AL358472.3, AL358472.4, AL358473.1, AL358613.2, AL358781.1, AL358790.1, AL358933.1, AL359182.1, AL359232.1, AL359258.2, AL359397.1, AL359397.2, AL359682.1, AL359710.1, AL359711.2, AL359878.1, AL359962.1, AL359962.2, AL359979.1, AL360012.1, AL360181.1, AL360181.2, AL360268.1, AL360270.3, AL365203.2,
AL365273.1, AL365295.1, AL365356.4, AL365436.2, AL389885.1, AL390066.1, AL390195.1, AL390195.2, AL390816.2, AL391069.3, AL391261.2, AL391262.1, AL391645.1, AL391863.2, AL392023.1, AL392046.1, AL392086.1, AL392172.1, AL442067.1, AL442128.2, AL445248.1, AL445288.1, AL445471.2, AL445490.1, AL445645.1,
AL445685.1, AL449266.1, AL449423.1, AL450263.1, AL450344.3, AL450468.2, AL450992.1, AL451007.2, AL451069.2, AL451085.1, AL512288.1, AL512488.1, AL512506.1, AL512598.1, AL512604.3, AL512625.2, AL513190.1, AL513211.1, AL513320.1, AL513523.3, AL513523.4, AL583722.2, AL589745.2, AL589765.4, AL589765.6,
AL589843.1, AL590133.1, AL590235.1, AL590408.1, AL590438.1, AL590648.2, AL590714.1, AL590787.1, AL590822.2, AL591222.1, AL591504.1, AL591845.1, AL592071.1, AL592078.1, AL592166.1, AL592494.2, AL596094.1, AL596223.2, AL603839.1, AL603840.1, AL606491.1, AL606534.2, AL606760.2, AL606970.2, AL627171.1,
AL645465.1, AL645608.1, AL645608.8, AL645924.1, AL645939.4, AL645941.1, AL645941.3, AL646090.1, AL662797.1, AL662844.4, AL672277.1, AL683813.1, AL691403.2, AL691432.2, AL691482.3, AL691515.1, AL731571.1, AL731577.2, AL732292.2, AL732314.6, AL807752.5, AL844908.2, ALAD, ALAS1, ALCAM,
ALDH16A1, ALDH18A1, ALDH1A2, ALDH1A3, ALDH1A3-AS1, ALDH1B1, ALDH2, ALDH3A1, ALDH3A2, ALDH3B1, ALDH4A1, ALDH5A1, ALDH6A1, ALDH7A1, ALDH9A1, ALDOA, ALDOC, ALG1, ALG10, ALG10B, ALG11, ALG12, ALG13, ALG14, ALG1L9P,
ALG2, ALG3, ALG5, ALG6, ALG8, ALG9, ALK, ALKAL2, ALKBH1, ALKBH2, ALKBH3, ALKBH4, ALKBH5, ALKBH6, ALKBH7, ALKBH8, ALMS1, ALOX12B, ALOX15, ALOX5, ALOX5AP, ALOXE3, ALPK1, ALPK2, ALPK3,
ALPL, ALS2, ALS2CL, ALX4, ALYREF, AMACR, AMANZI, AMBRA1, AMD1, AMDHD1, AMDHD2, AMER1, AMFR, AMIGO1, AMIGO2, AMIGO3, AMMECR1, AMMECR1L, AMN, AMN1, AMN1-AS1, AMOT, AMOTL1, AMOTL2, AMPD2,
AMPD3, AMPH, AMY2B, AMZ1, AMZ2, AMZ2P1, ANAPC1, ANAPC10, ANAPC11, ANAPC13, ANAPC15, ANAPC16, ANAPC2, ANAPC4, ANAPC5, ANAPC7, ANG, ANGEL1, ANGEL2, ANGPTL2, ANGPTL6, ANGPTL7, ANK2, ANK3, ANKAR,
ANKDD1A, ANKEF1, ANKFN1, ANKFY1, ANKH, ANKHD1, ANKHD1-DT, ANKHD1-EIF4EBP3, ANKIB1, ANKK1, ANKLE1, ANKLE2, ANKMY1, ANKMY2, ANKRA2, ANKRD10, ANKRD11, ANKRD11-AS2, ANKRD12, ANKRD13A, ANKRD13B, ANKRD13C, ANKRD13C-DT, ANKRD13D, ANKRD16,
ANKRD17, ANKRD17-DT, ANKRD18B, ANKRD19P, ANKRD20A11P, ANKRD20A18P, ANKRD20A5P, ANKRD22, ANKRD23, ANKRD24, ANKRD26, ANKRD27, ANKRD28, ANKRD30BL, ANKRD31, ANKRD33, ANKRD33B, ANKRD33BP1, ANKRD34A, ANKRD34C-AS1, ANKRD35, ANKRD36, ANKRD36B, ANKRD36BP2, ANKRD37,
ANKRD39, ANKRD40, ANKRD42, ANKRD42-DT, ANKRD44, ANKRD44-AS1, ANKRD44-IT1, ANKRD46, ANKRD49, ANKRD50, ANKRD52, ANKRD53, ANKRD54, ANKRD55, ANKRD55-AS1, ANKRD6, ANKRD60, ANKRD63, ANKRD7, ANKRD9, ANKS1A, ANKS1B, ANKS3, ANKS6, ANKUB1,
ANKZF1, ANLN, ANO10, ANO2, ANO4, ANO6, ANO7, ANO8, ANO9, ANP32A, ANP32B, ANP32E, ANPEP, ANTKMT, ANTXR1, ANTXR2, ANTXRL, ANXA1, ANXA11, ANXA13, ANXA2, ANXA2R, ANXA2R-AS1, ANXA3, ANXA4,
ANXA5, ANXA6, ANXA7, ANXA9, AOAH, AOC1, AOPEP, AOX1, AP000233.2, AP000235.1, AP000254.2, AP000282.1, AP000347.2, AP000350.5, AP000640.1, AP000692.2, AP000697.1, AP000721.2, AP000722.1, AP000757.2, AP000769.2, AP000777.2, AP000781.1, AP000786.1, AP000892.1,
AP000894.4, AP000911.1, AP000936.1, AP000944.1, AP000959.1, AP000962.1, AP001020.2, AP001033.2, AP001046.1, AP001062.2, AP001107.2, AP001107.3, AP001107.5, AP001136.1, AP001160.2, AP001160.3, AP001178.1, AP001189.5, AP001267.1, AP001267.2, AP001269.4, AP001330.4, AP001350.1, AP001363.2, AP001372.3,
AP001412.1, AP001432.1, AP001437.1, AP001442.1, AP001453.1, AP001458.1, AP001469.3, AP001476.2, AP001496.2, AP001596.2, AP001619.1, AP001893.1, AP001922.6, AP001972.2, AP001972.4, AP002008.1, AP002433.1, AP002478.2, AP002768.1, AP002770.1, AP002840.2, AP002907.1, AP003031.1, AP003064.2, AP003068.1,
AP003068.3, AP003071.3, AP003119.3, AP003168.2, AP003354.1, AP003392.4, AP003419.2, AP003419.3, AP003472.2, AP003476.1, AP003555.1, AP003717.1, AP004609.3, AP005131.2, AP005329.3, AP005432.2, AP005482.2, AP005899.1, AP006219.1, AP006287.2, AP006295.1, AP006545.2, AP006621.1, AP006621.4, AP1AR,
AP1B1, AP1B1P1, AP1G1, AP1G2, AP1M1, AP1S1, AP1S2, AP1S3, AP2A1, AP2A2, AP2B1, AP2M1, AP2S1, AP3B1, AP3B2, AP3D1, AP3M1, AP3M2, AP3S1, AP3S2, AP4B1, AP4E1, AP4M1, AP4S1, AP5B1,
AP5M1, AP5S1, AP5Z1, APAF1, APBA1, APBA2, APBA3, APBB1, APBB1IP, APBB2, APBB3, APC, APC2, APEH, APEX1, APEX2, APH1A, APH1B, API5, APIP, APLF, APLN, APLP1, APLP2, APMAP,
APOBEC3A, APOBEC3B, APOBEC3C, APOBEC3D, APOBEC3F, APOBEC3G, APOBEC3H, APOBR, APOC4, APOL1, APOL2, APOL3, APOL4, APOL6, APOLD1, APOLTP, APOM, APOO, APOOL, APP, APP-DT, APPBP2, APPL1, APPL2, APRT,
APTR, APTX, AQP11, AQP3, AQP4-AS1, AQP5, AQP5-AS1, AQP6, AQP7, AQR, ARAP1, ARAP2, ARAP2-AS1, ARAP3, ARB2A, ARC, ARCN1, AREG, AREL1, ARF1, ARF3, ARF4, ARF5, ARF6, ARFGAP1,
ARFGAP2, ARFGAP3, ARFGEF1, ARFGEF1-DT, ARFGEF2, ARFIP1, ARFIP2, ARFRP1, ARG2, ARGLU1, ARHGAP1, ARHGAP11A, ARHGAP11B-DT, ARHGAP12, ARHGAP15, ARHGAP17, ARHGAP18, ARHGAP19, ARHGAP19-SLIT1, ARHGAP20, ARHGAP21, ARHGAP22, ARHGAP23, ARHGAP25, ARHGAP26,
ARHGAP26-AS1, ARHGAP27, ARHGAP27P1-BPTFP1-KPNA2P3, ARHGAP28, ARHGAP30, ARHGAP31, ARHGAP31-AS1, ARHGAP32, ARHGAP33, ARHGAP35, ARHGAP36, ARHGAP4, ARHGAP40, ARHGAP42, ARHGAP44-AS1, ARHGAP45, ARHGAP5, ARHGAP9, ARHGDIA, ARHGDIB, ARHGDIG, ARHGEF1, ARHGEF10, ARHGEF10L, ARHGEF11,
ARHGEF12, ARHGEF16, ARHGEF17, ARHGEF17-AS1, ARHGEF18, ARHGEF19, ARHGEF2, ARHGEF2-AS2, ARHGEF25, ARHGEF26, ARHGEF26-AS1, ARHGEF28, ARHGEF3, ARHGEF33, ARHGEF37, ARHGEF38, ARHGEF39, ARHGEF4, ARHGEF40, ARHGEF6, ARHGEF7, ARHGEF9, ARID1A, ARID1B, ARID2,
ARID3A, ARID3B, ARID3C, ARID4A, ARID4B, ARID5A, ARID5B, ARIH1, ARIH2, ARIH2OS, ARK2C, ARK2N, ARL1, ARL10, ARL11, ARL13B, ARL14EP, ARL14EPL, ARL14EPP1, ARL15, ARL16, ARL17A, ARL2, ARL2-SNX15, ARL2BP,
ARL3, ARL4A, ARL4C, ARL4D, ARL5A, ARL5B, ARL5C, ARL6, ARL6IP1, ARL6IP4, ARL6IP5, ARL6IP6, ARL8A, ARL8B, ARMC1, ARMC10, ARMC12, ARMC2, ARMC3, ARMC5, ARMC6, ARMC7, ARMC8, ARMC9, ARMCX2,
ARMCX3, ARMCX4, ARMCX5, ARMCX5-GPRASP2, ARMCX6, ARMH1, ARMH3, ARMH4, ARNT, ARNT2, ARNT2-AS3, ARNT2-DT, ARPC1A, ARPC1B, ARPC2, ARPC3, ARPC4, ARPC4-TTLL3, ARPC5, ARPC5L, ARPIN, ARPIN-AP3S2, ARPP19, ARPP21, ARRB1,
ARRB2, ARRDC1, ARRDC1-AS1, ARRDC2, ARRDC3, ARRDC3-AS1, ARRDC4, ARSA, ARSB, ARSD, ARSD-AS1, ARSG, ARSI, ARSK, ARSL, ART3, ARTN, ARV1, ARVCF, ASAH1, ASAH2B, ASAP1, ASAP1-IT2, ASAP2, ASAP3,
ASB1, ASB13, ASB16-AS1, ASB2, ASB5, ASB6, ASB7, ASB8, ASCC1, ASCC2, ASCC3, ASCL1, ASF1A, ASF1B, ASGR1, ASH1L, ASH2L, ASIC1, ASIC3, ASIP, ASL, ASMER1, ASNS, ASNSD1, ASNSP3,
ASNSP4, ASPDH, ASPH, ASPHD1, ASPHD2, ASPM, ASPSCR1, ASTE1, ASTILCS, ASTL, ASTN2, ASXL1, ASXL2, ASZ1, ATAD1, ATAD2, ATAD2B, ATAD3A, ATAD3B, ATAD5, ATAT1, ATCAY, ATE1, ATF1, ATF2,
ATF3, ATF4, ATF5, ATF6, ATF6-DT, ATF6B, ATF7, ATF7-NPFF, ATF7IP, ATF7IP2, ATG10, ATG101, ATG12, ATG13, ATG14, ATG16L1, ATG16L2, ATG2A, ATG2B, ATG3, ATG4A, ATG4B, ATG4C, ATG4D, ATG5
